Heart tumor
Homo sapiens, Enrichr library Rare Diseases AutoRIF Gene Lists

Set type: genes associated with a disease
Resource: https://amp.pharm.mssm.edu/geneshot/

Genes (106):
ACE ADAM17 ALK ANG APC APOE ARC ASL ATM BAD BAX BCL2 BCR BRAF BRCA1 BRCA2 CA2 CAD CASP3 CASP8 CCL2 CD14 CD34 CD4 CD40
CD44 CD68 CDKN1A CRP CTNNB1 DBP EGF EGFR ERBB2 FAS FOS FOXP3 GAN GATA4 GLS HEBP1 HIF1A HMGB1 HMOX1 HP ICAM1 IL10 IL18 IL1B IL6
INHA IVL JAK2 KIT KRAS KY LGALS3 MDM2 MMP2 MMP9 MPO MSC MTOR MYC MYD88 NFE2L2 NLRP3 NODAL NOS2 NOS3 NOTCH1 NPS PAH PDCD1 PGC
PIK3CA POLE PRKAR1A PTEN PTGS2 RELA REN RHO RHOA SIRT1 SMAD2 SRC STAT3 STS TERT TF TG TGFB1 TLE5 TLR2 TLR4 TNF TP53 TRAF6 TSC1
TSC2 TTPA VEGFA VHL VIP WT1
